Organism: Homo sapiens
Source: ChEA3 tissue library, heart
Content: genes co-expressed with the factor in samples of this tissue

Co-expressed genes (300):
CSTPP1, CTD-2369P2.10, RUNDC1, LAT2, RGS11, MGAT5B, NRG2, PF4V1, PARP1P1, RP11-889L3.1, VDAC1P5, CPB1, REDIC1, MAD2L1BP, PINX1, SNRPCP3, CCDC149, ZNF20, NCBP2AS2, RPUSD3, GJB4, ZNF667, KIAA1549, IRAG2, DNAAF5,
ZNF10, TSPAN10, PRPS2, TMEM119, CCDC162P, NCK2, DOLPP1, RFC2, LGR6, TRDMT1, CYP20A1, BROX, DEDD2, ZNF175, PIP4K2A, BRCA1, FUNDC1, SCLT1, UXS1, ZNF641, SVIP, PNPT1, LSAMP, RNF220, MED16,
TRIM41, MRPL4, IMPA2, PLEKHG4B, FBXL4, MCU, CEP120, PDCD5, REV1, MYLIP, CMIP, GTF3C5, WDR41, LRP2BP, LEPR, WASF1, EFNA5, BRD9, TMEM168, H2AC18, EGR3, EMC3, UPF1, UBE2E3, KLHL25,
PDCD4, NSRP1, ARHGAP10, SH3BGRL, STK4, AC240274.1, EMC1, BTBD2, TRIP11, NEDD8, H2BC4, PGRMC1, TSPAN14, NRAS, RGS18, EIF2AK2, C5orf24, STAU2, SENP3, PPM1L, FNDC3A, MINK1, GNG11, ST3GAL6, ITFG1,
FYTTD1, HYCC1, MTND5P10, AC113404.1, G3BP1, KIF2A, PPBP, KNL1, HMBOX1, BCAP29, BEX3, FTH1P2, TAB2, GAN, OST4, PTPRJ, ITGB3, ALMS1, ATF7, HNRNPUL2-BSCL2, MAP3K7CL, F13A1, CLOCK, BIRC5, SH3BP4,
DMTN, TPX2, FNIP2, SPNS1, DOCK8, SLC44A2, RAB6A, GPR22, YIPF4, GPBP1L1, TMEM59, CAVIN2, HMGCS1, DNM1L, F11R, MAPRE2, H2AZ2, FAM78A, ZNF292, ZFAND5, SND1, VDAC3, LUC7L2, MATR3, GOSR1,
TUBA4A, LARP1, MRPS7, FTO, RBBP4, USP33, TRAM1, NPEPPS, NFAT5, BCLAF1, TGFB1, RAD23B, TPR, PPP2R1A, DCP2, EIF3M, MORN4, EIF4G3, YWHAZ, TAX1BP1, CALM3, ECE1, SAT1, BCL2L1, TM4SF1,
YWHAQ, TLN1, RHOA, TXLNA, MAGED1, RUFY1, EIF4EBP2, XPO1, PTGS1, ITGA2B, ILF3, IQGAP1, TUBB4B, ABL2, SEC61A1, PPP1R12A, KAT6A, TMEM182, TMSB4X, ZNF653, C10orf95, PEX11G, ARPC4-TTLL3, TBC1D10C, KIF19,
AC002985.3, RBM20, RP11-1012A1.4, NOX3, CRTAM, RP1-101G11.2, LYG1, TSEN2P1, IGLV8-61, INMT-MINDY4, ZMYND15, PFN4, C8G, CEACAM21, IL36R, GNAI3, ZFP91-CNTF, IGHV5-51, AQP7P3, SKAP1, CATSPER3, TSNAXIP1, CLCNKA, NPM2, CNTN2,
AC008074.1, RP11-793H13.10, PMF1-BGLAP, TSKS, CA9, ASIC4, LIPT2, HEXIM2, PPP1R36, CD247, DTX2P1, LHX9, VWA3A, CDC5L, SCNN1D, ZIM2, ALOX15B, ZHX1-C8orf76, PRRG2, CHURC1-FNTB, CD3E, WDR49, PARD6A, KHK, LRP5L,
PSME1, CALCR, SNAPC4, GLT1D1, FCRL1, TREM2, CFAP161, EHF, VPS37D, NOC4L, ZNF696, COX7A1, MCF2, GET3, NCOA4, NPY5R, MTMR14, RP5-874C20.8, CCDC158, TMEM39B, ADAMTS7P1, HCST, TMEM63C, MORN1, CES1P1,
EXOC3L4, ZDHHC1, ZNF346, PTEN, ZNF622, TSNARE1, TTC21A, LY86, DPEP2, KRABD1, PLA2G12B, CCDC62, MAPK9, SGF29, HAUS8, UBE2M, CRHR2, WDR25, RAPGEFL1, EAF2, CTD-2027I19.2, AURKC, HNRNPH1, FBF1, EFHB

Transcription factor: ZNF335 (zinc finger protein 335)
